Quisqualate
Homo sapiens, DSigDB

Evidence: text mining of abstracts

Genes named with it (1):
- GRM1 (glutamate metabotropic receptor 1): PMID 23149043, 20811068, 22584219, 23303475, 23303475
